Phenotype: Triangular epiphysis of the middle phalanx of the 3rd finger
Species: Homo sapiens
Database: Human Phenotype Ontology gene annotations
Description: A triangular appearance of the epiphysis of the middle phalanx of the 3rd finger of the hand. This epiphysis is located at the proximal end of the phalanx and is normally nearly flat.
Identifier: HP:0009331
Synonyms: Delta-shaped epiphysis of the middle phalanx of the 3rd finger; Triangular end part of the middle bone of the middle finger
Parent terms: is a Abnormality of the epiphysis of the middle phalanx of the 3rd finger; is a Triangular epiphyses of the 3rd finger; is a Triangular epiphyses of the middle phalanges of the hand

Genes with this phenotype in their diseases (1):
- GDF5 (growth differentiation factor 5): brachydactyly type C (OMIM:113100, frequent)
